SNU1105 CENTRAL NERVOUS SYSTEM
Homo sapiens, Enrichr library Cancer Cell Line Encyclopedia

Set type: genes highly expressed in a cancer cell line relative to other lines
Resource: https://portals.broadinstitute.org/ccle/home

Genes (49):
ADAM12, ADAMTSL1, APBA1, ARHGAP31, C5orf46, CCL26, CDH4, CNN1, COL10A1, CSMD2, CYS1, DACT1, FOLR3, GLIS1, GOPC, GRIA3, HSPB3, IL11, IL36B, KALRN, KCNJ15, KCNK2, KCTD4, KIRREL3, LINC00317,
LOC151760, MEG3, MMP3, NFASC, NGFR, NTNG1, NXPH3, ODZ3, OTOGL, PANX3, PCDHB4, PDCD1LG2, PDE1C, PLXNA4, PODNL1, RARB, RASD2, ROS1, SFRP2, SLC24A2, SPOCD1, TCEAL7, TNIP3, WFDC6
